Organism: Homo sapiens
Source: Alliance of Genome Resources disease annotations
Evidence codes: IAGP association of genotype and phenotype

Associated genes (1):
- SLC44A4 (solute carrier family 44 member 4): implicated, IAGP

Disease: autosomal dominant nonsyndromic deafness 72
An autosomal dominant nonsyndromic deafness that has material basis in heterozygous mutation in the SLC44A4 gene on chromosome 6p21.
Identifier: DOID:0080268
Synonyms: autosomal dominant deafness 72; DFNA72; HEARING LOSS, AUTOSOMAL DOMINANT 72; SLC44A4-RELATED CONDITION
Parent terms: is a autosomal dominant nonsyndromic deafness
